# PMC5974435 F2

Organism: Homo sapiens
Source: Enrichr library PFOCR Pathways 2023
Set type: genes read from a pathway figure of a published paper
Resource: https://pfocr.wikipathways.org/

Genes (12):
- ELF2 (E74 like ETS transcription factor 2)
- LARP1 (La ribonucleoprotein 1, translational regulator)
- BRCA2 (BRCA2 DNA repair associated)
- BRCA1 (BRCA1 DNA repair associated)
- MRE11 (MRE11 double strand break repair nuclease)
- TIA1 (TIA1 cytotoxic granule associated RNA binding protein)
- EEF2K (eukaryotic elongation factor 2 kinase)
- EEF2 (eukaryotic translation elongation factor 2)
- ATF4 (activating transcription factor 4)
- PDCD4 (programmed cell death 4)
- SKP2 (S-phase kinase associated protein 2)
- GC (GC vitamin D binding protein)

Study: PMC5974435
